# ZNF841 (zinc finger protein 841)

Organism: Homo sapiens
Source: ChEA3 tissue library, all tissues
Content: genes co-expressed with the factor in samples of this tissue

Co-expressed genes (300):
IL33R, RP11-20I20.1, RP11-723O4.3, CYSLTR2, VMP1, ZNF708, RP11-136I14.3, IL24, TAS2R6P, HSFX1, KRR1P1, DAMA-236L13.19, APOLD1, ZNF880, ZNF544, VPS13B, RP1-272E8.1, H3-3B, RPL23AP36, OR10AA1P, ZKSCAN5, RP11-430C7.2, ZNF460, RP11-762H8.2, INHBA,
MS4A5, UBE2L2, TOP3B, RP11-157L3.11, TTC5, PBRM1, ADAMTS4, KMT2E, ZNF419, RP11-339B21.8, BNIP3P42, RLF, RP11-111M22.2, KCNE4, MIA3, ZNF136, ZNF426, RGPD6, SBF2, PYGO1, RP4-673D20.3, ZNF568, LY6G6D, ZNF264, ZNF805,
ZNF442, MMAA, ARF4, DMAC1P1, MOSMO, SUGT1, GCC2, MPV17L, RP11-15G8.1, ZNF674, ANKRD36, AP006285.1, AP006285.2, FAM86HP, PJA1, BIRC6, TCTN1, ZNF432, NFE2L3P1, GRM6, ZNF621, CEP57L1, REV3L, RP11-252A24.2, GGT3P,
TIGD1, TAS2R4, LPP, EFCAB13, ZNF555, ZNF671, ZNF785, AC068657.2, ZNF112, ZNF713, HELB, AC010132.11, GORAB, ZNF776, PCDHGA8, KIDINS220, AGO3, PRICKLE2, FTOP1, ABTB3, CATSPERG, ATR, XRCC6P3, AC011295.1, RP5-1021I20.4,
PGM3, SPDYE16, TPCN2, ZNF470, SMG1, AK3P5, AC007041.2, HAPSTR1, ACKR3, ZNF587, TBC1D32, POLR2J3, RP11-437B10.1, AC004951.5, ZNF677, ZNF471, DUSP16, PRKN, LDHAP2, RP11-1023L17.1, USP33, SIM2, ANKRD36B, ZNF354C, GGNBP1,
RP11-454F8.2, ASB3, PCDHA4, ZNF75D, ZNF451, RAB18, PALM2AKAP2, ATP5F1AP1, SBDSP1, KLF2P1, SRD5A1, TTC3, UGGT2, ZBTB8B, CTD-2245F17.3, ZNF891, TRAF6, CSPG4P12, RP11-307A17.2, RP11-420K14.3, HELZ, H2BC4, SZT2, FBXL2, TUFT1,
AL022397.1, OR7D2, POLR2J2, BBS4, SLC25A16, SP3, OLA1P3, RC3H1, ARHGEF38, GLIPR1L2, WTIP, AP000769.1, CCDC90B, CHD2, AKAP5, SLC32A1, PPIP5K2, PDE6A, FRK, RP11-77H9.1, SPTLC1, FAM201B, N4BP2L2, RP11-153M7.3, CCL26,
ATP6V0A2, HOOK3, RPAP2, DNM1P34, AFG2A, RP11-455G16.1, SFT2D2, ODF2L, RP11-123N4.4, ZNF236, VPS13C, MRPS31P5, TMF1, MOSPD2, SLFN12L, AL049794.1, TEX35, DMAC2L, RPL30P5, SBNO1, TBCK, EFCAB3, ZNF382, FBXL4, SNX13,
GNAI3, FOXL2NB, RP11-504P24.3, WHAMM, TTC14, RP4-800G7.2, ZNF814, CCDC163, FBXO48, SPDYE11, DHX36, THOC2, LHFPL5, RP5-1063M23.3, ZNF670-ZNF695, STKLD1, WDR93, TMEM67, CLN5, ZFP3, C1orf167, CCDC125, RASEF, ASPA, CHSY3,
POU5F2, ZNF486, USP3, TMEM212, CFAP20, GABPB2, RP11-566K19.12, CFAP69, ALG11, UBXN2B, RP11-208P4.1, GK5, EFCAB5, SPAAR, TCF23, ZNF790, RP1-76C18.1, GOLGA4, MDM4, AC008072.1, ZNF260, FADS6, ANKRD12, FAM228B, LCOR,
ARL17B, ZBTB44, USHBP1, SLC22A11, SPTY2D1, GOLGB1, CLLU1, ZZZ3, SLC1A6, AC156455.2, RP11-1070B7.3, GSDMA, ACOT11, ZNF91, TEX9, SPDYE8, TAS2R30, ZNF649, BLOC1S6, TAS2R31, LDHAL6CP, KDM5A, NDUFAB1P1, HTR3B, ATP9B,
MTFMT, ZNF8, RP5-1000K24.2, KLHL28, TMEM116, BAG5, ZNF573, ZBTB37, ADAM32, SCRN3, RP11-646I6.3, TMEM182, WDPCP, HCAR1, ABC7-42404400C24.1, ZDBF2, DGKE, SETP11, ORC4, ZNF701, CA5B, ZNF527, CRIPTOP7, CRISPLD2, ZNF528
